Disease: autosomal dominant nocturnal frontal lobe epilepsy 3
Species: Xenopus tropicalis
Database: Alliance of Genome Resources disease annotations
Description: An autosomal dominant nocturnal frontal lobe epilepsy that has material basis in heterozygous mutation in the CHRNB2 gene on chromosome 1q21.
Identifier: DOID:0060684
Synonyms: ENFL3; EPILEPSY, NOCTURNAL FRONTAL LOBE, TYPE 3; nocturnal frontal lobe epilepsy 3
Parent terms: is a autosomal dominant nocturnal frontal lobe epilepsy
Evidence codes: IEA electronic annotation

Associated genes (1):
- chrnb2 (cholinergic receptor nicotinic beta 2 subunit): implicated via orthology, IEA based on CHRNB2 (Hsa), Chrnb2 (Mmu)
